Organism: Homo sapiens
Source: Enrichr library BioPlex 2017
Set type: proteins that physically interact with the named protein or belong to its complex
Resource: http://bioplex.hms.harvard.edu/

Genes (26):
AP1G1, HMMR, GMNN, CDR2, POTED, SCML2, CUX1, TRIM23, POTEC, USP7, ARHGEF7, TRIM27, SNX2, GIT1, CSNK1A1, CKAP5, PDZRN3, SNX6, SACK1B, SACK1D, POTEF, SLAIN1, LOC100287399, AP1S2, SNX1,
TPM2

Gene list: POTEB
